Gene set: depression
Species: Homo sapiens
Database: Harmonizome dataset Phosphosite Textmining Biological Term Annotations
Description: Form of depression in those MIDDLE AGE with feelings of ANXIETY.. An affective disorder manifested by either a dysphoric mood or loss of interest or pleasure in usual activities. The mood disturbance is prominent and relatively persistent.|Depressive states usually of moderate intensity in contrast with major depression present in neurotic and psychotic disorders.|Marked depression appearing in the involution period and characterized by hallucinations, delusions, paranoia, and agitation.|Severe mental disorder with onset in MIDDLE AGE, marked by withdrawl, abnormal affect, disturbed intellectual processes, and there may be regression. (Experimental Factor Ontology, EFO_0003761)
Set type: biological term
Association: protein-biological term associations by occurrence of biological term in abstracts of publications describing phosphosite on protein
Measurement: association by text-mining

Genes (62):
- ACACA (acetyl-CoA carboxylase alpha)
- ACACB (acetyl-CoA carboxylase beta)
- AKT1 (AKT serine/threonine kinase 1)
- CACNA1B (calcium voltage-gated channel subunit alpha1 B)
- CACNG2 (calcium voltage-gated channel auxiliary subunit gamma 2)
- CAMK2A (calcium/calmodulin dependent protein kinase II alpha)
- CEBPA (CCAAT enhancer binding protein alpha)
- CHEK2 (checkpoint kinase 2)
- CNR1 (cannabinoid receptor 1)
- CPEB1 (cytoplasmic polyadenylation element binding protein 1)
- CREB1 (cAMP responsive element binding protein 1)
- CTNNB1 (catenin beta 1)
- DLG4 (discs large MAGUK scaffold protein 4)
- DLGAP5 (DLG associated protein 5)
- EEF2 (eukaryotic translation elongation factor 2)
- EGFR (epidermal growth factor receptor)
- EIF4EBP1 (eukaryotic translation initiation factor 4E binding protein 1)
- FMR1 (fragile X messenger ribonucleoprotein 1)
- GRIA1 (glutamate ionotropic receptor AMPA type subunit 1)
- GRIA2 (glutamate ionotropic receptor AMPA type subunit 2)
- GRID2 (glutamate ionotropic receptor delta type subunit 2)
- GRIK2 (glutamate ionotropic receptor kainate type subunit 2)
- GRIK5 (glutamate ionotropic receptor kainate type subunit 5)
- GRIN2A (glutamate ionotropic receptor NMDA type subunit 2A)
- GSK3B (glycogen synthase kinase 3 beta)
- H2AX (H2A.X variant histone)
- HTR1A (5-hydroxytryptamine receptor 1A)
- HTT (huntingtin)
- KLC2 (kinesin light chain 2)
- MAOA (monoamine oxidase A)
- MAPK1 (mitogen-activated protein kinase 1)
- MAPK11 (mitogen-activated protein kinase 11)
- MAPK14 (mitogen-activated protein kinase 14)
- MAPK3 (mitogen-activated protein kinase 3)
- MAPT (microtubule associated protein tau)
- MTOR (mechanistic target of rapamycin kinase)
- MYBPC3 (myosin binding protein C3)
- MYL2 (myosin light chain 2)
- NEUROG2 (neurogenin 2)
- NR3C1 (nuclear receptor subfamily 3 group C member 1)
- NTRK2 (neurotrophic receptor tyrosine kinase 2)
- OPRK1 (opioid receptor kappa 1)
- PDE5A (phosphodiesterase 5A)
- PDHA1 (pyruvate dehydrogenase E1 subunit alpha 1)
- PIP5K1C (phosphatidylinositol-4-phosphate 5-kinase type 1 gamma)
- PPP1R17 (protein phosphatase 1 regulatory subunit 17)
- PPP1R1B (protein phosphatase 1 regulatory inhibitor subunit 1B)
- PPP1R2 (protein phosphatase 1 regulatory inhibitor subunit 2)
- PRKAA1 (protein kinase AMP-activated catalytic subunit alpha 1)
- PRKCA (protein kinase C alpha)
- PRKCB (protein kinase C beta)
- PRKCG (protein kinase C gamma)
- PRKDC (protein kinase, DNA-activated, catalytic subunit)
- PTK2B (protein tyrosine kinase 2 beta)
- PTPRG (protein tyrosine phosphatase receptor type G)
- RELA (RELA proto-oncogene, NF-kB subunit)
- RPS6KB1 (ribosomal protein S6 kinase B1)
- SLC12A5 (solute carrier family 12 member 5)
- SNAPIN (SNAP associated protein)
- STXBP1 (syntaxin binding protein 1)
- TNNI3 (troponin I3, cardiac type)
- TNNT2 (troponin T2, cardiac type)
